Organism: Homo sapiens
Source: miEAA, NPInter precursor

microRNAs (1):
- hsa-mir-24-1

microRNA set: NONHSAG029353
